pancreatic polypeptide receptor activity
Macaca mulatta, Gene Ontology annotations

Combining with pancreatic polypeptide PP to initiate a change in cell activity.

Identifier: GO:0001602
Parent terms: is a neuropeptide Y receptor activity
Aspect: molecular function
Evidence codes: IBA biological aspect of ancestor; IEA electronic annotation

Genes annotated directly (3):
- NPY1R (neuropeptide Y receptor Y1): enables, IEA
- NPY5R (neuropeptide Y receptor Y5): enables, IBA; IEA
- NPY4R (neuropeptide Y receptor Y4): enables, IBA; IEA
